methylmalonic acidemia cblA type
Rattus norvegicus, Alliance of Genome Resources disease annotations

A methylmalonic acidemia characterized by autosomal recessive inheritance, defects in the synthesis of AdoCbl, vitamin B12 therapy responsiveness and that has material basis in homozygous or compound heterozygous mutation in the MMAA gene on chromosome 4q31.

Identifier: DOID:0060742
Synonyms: cblA methylmalonic acidemia; cobalamin A disease; MACA; methylmalonic acidemia cb1A type; methylmalonic acidemia due to methylmalonyl-CoA mutase deficiency; methylmalonic aciduria (cobalamin deficiency) cblA type
Parent terms: is a methylmalonic acidemia
Evidence codes: IEA electronic annotation

Associated genes (1):
- Mmaa (metabolism of cobalamin associated A): implicated via orthology, IEA based on MMAA (Hsa)
